Organism: Saccharomyces cerevisiae S288C
Source: Gene Ontology annotations
Aspect: cellular component
Evidence codes: HDA high-throughput direct assay; IBA biological aspect of ancestor; IDA direct assay; IEA electronic annotation; IMP mutant phenotype; TAS traceable author statement

Genes annotated directly (16):
- SNA3 (Sna3p): located in, IDA PMID:12499386; IDA PMID:17182850
- DSC3 (Dsc3p): located in, IDA PMID:21777356
- ATH1 (alpha,alpha-trehalase ATH1): located in, IDA PMID:17475771; IDA PMID:19703229
- YIL089W (uncharacterized protein): located in, IDA PMID:21777356
- PRC1 (carboxypeptidase C PRC1): located in, IDA PMID:29514932; IEA
- NPC2 (sterol transporter): located in, IDA PMID:16278452
- TOS7 (Tos7p): located in, IDA PMID:33002606
- APE4 (aspartyl aminopeptidase): located in, IDA PMID:21343297
- CPS1 (Gly-Xaa carboxypeptidase): is active in, IBA | located in, IDA PMID:1569061
- YSP3 (putative subtilisin-like protease YSP3): located in, HDA PMID:17651441
- GAP1 (amino acid permease GAP1): located in, IDA PMID:15039776
- ATG42 (carboxypeptidase C): located in, IDA PMID:29514932; IEA
- RIM9 (Rim9p): located in, IDA PMID:33002606
- SNA4 (Sna4p): located in, IDA PMID:19168755; IMP PMID:19168755
- TFS1 (Tfs1p): located in, IDA PMID:17317927
- PRB1 (proteinase B): located in, TAS PMID:9529893

GO term: fungal-type vacuole lumen
The volume enclosed within the vacuolar membrane of a vacuole, the shape of which correlates with cell cycle phase. An example of this structure is found in Saccharomyces cerevisiae.
Identifier: GO:0000328
Synonyms: lumen of vacuole with cell cycle-correlated morphology
Parent terms: is a vacuolar lumen; part of fungal-type vacuole
